Set: developmental
Species: Homo sapiens
Database: Harmonizome dataset GeneRIF Biological Term Annotations
Set type: biological term
Association: gene-biological term associations from literature-supported statements describing functions of genes
Measurement: association by literature curation

Genes (396):
ACE, ACOT13, ACTB, ADAM10, ADAM33, ADHFE1, AFP, AGR2, AGR3, AKT3, AMHR2, ANG, ANGPT1, ANO1, ANOS1, AP3M2, APC, APOE, APP, AR, ARFGEF1, ARHGEF10, ARID3A, ARX, ASPN,
ATF2, B2M, BCL2L1, BCL2L10, BDNF, BGN, BMP4, BMP7, BRAF, CACNA1H, CAPN2, CAV3, CBL, CBS, CCL13, CCND3, CD96, CDC42, CDH1, CDKL5, CDKN1B, CELF2, CFTR, CHAT, CHD7,
CHRNA4, CHRNA7, CHST1, COL1A1, COL2A1, COL4A1, COL6A4P1, COLEC11, COMT, CPS1, CRBN, CRIPTO, CRYAB, CRYGC, CTAG1B, CTBP1, CTCF, CTNNB1, CWF19L1, CX3CR1, CXCL8, CYB5R4, CYLD, CYP19A1, CYP1A1,
CYP1B1, CYP27A1, CYP2C19, CYP2C9, DCDC2, DEL9P, DICER1, DISC1, DLX3, DLX4, DNAAF4, DRD2, DRD4, DUX4L1, DYNC1H1, DYRK1A, ECEL1, EGF, EGFR, EGR1, EIF2B4, ENG, ERCC1, ESCO2, ESR2,
EVC2, EXOSC3, EZH2, F2RL2, FABP1, FABP2, FADS1, FMR1, FOXC2, FOXE3, FOXF1, FOXG1, FOXO1, FOXP1, FOXP2, FOXP3, FTO, FXN, FZD3, G6PC3, GABRA2, GABRG3, GAGE1, GDF5, GDF9,
GHR, GJA8, GJB2, GLI1, GLI3, GREM1, GRHL3, GRIK3, GRIN2B, GRM1, GRM5, GSTP1, H1-2, H3-3A, HAX1, HBA2, HBB, HBE1, HBG1, HBG2, HCN4, HESX1, HMGA2, HNF1A, HNF1B,
HOXA3, HOXA6, HOXA9, HOXA@, HOXB9, HOXD9, HRAS, HSD17B4, HSPB1, HTR2A, ID2, IDH1, IDH2, IFRD2, IGF1, IGF1R, IGFBP3, IKZF1, IL15RA, IL17A, IL3, IL6, IQSEC1, IRF6, ISL1,
ITCH, ITGA2, ITGA4, ITGA5, ITGA6, ITGB1, ITGB3, ITGB7, KCNC3, KCNJ11, KCNK9, KCNQ1, KCNQ1OT1, KDM1A, KDR, KIAA0319, KLF4, KMT2A, KRAS, KRIT1, LAMA5, LAMB1, LAMC1, LARP6, LCN2,
LEP, LEPR, LGALS13, LHX1, LHX3, LIF, LIG4, LIN28B, LINC00299, LMX1A, LRP2, LZTFL1, MAGEA1, MAGED1, MAOA, MAOB, MAPT, MASP1, MBD5, MBNL2, MECP2, MEIS1, MEN1, MET, MGAM,
MIR128-1, MIR128-2, MIR17HG, MIR7-1, MIR7-2, MIR7-3, MRPL19, MSMO1, MTHFR, MTOR, MUC1, MYC, MYH1, NANOG, NANOGP8, NBN, NCAM1, NDN, NDUFA1, NELFCD, NES, NF1, NFKB1, NHEJ1, NKAIN2,
NKX2-1, NKX2-2, NODAL, NOTCH1, NOTCH3, NOX1, NPAS3, NPRL3, NR2E1, NR2E3, NR2F1, NR2F2, NR2F6, NR4A2, NRAS, NRP1, NRSN2, NRXN1, NSMF, NTF3, NTRK2, NUMA1, NUP98, ODAM, OLFM3,
OLIG1, OLIG2, OTX2, PAFAH1B1, PAPPA2, PARP1, PARP3, PAX6, PAX9, PDZD2, PGK1, PHF8, PHOX2B, PITX2, PLAC1, PNKP, POC1A, POC1B, POLG, PON2, POU4F2, POU5F1, PPARG, PPP3R1, PRKAR1A,
PROP1, PRRG4, PTEN, PTK2, PTPRC, PTPRD, PUM2, PVR, PXDN, RAB39B, RASL11B, RB1, RBL1, RBL2, RGS2, RGS3, ROBO1, RPP25, RREB1, RUNX1, S100P, SALL1, SALL2, SALL3, SALL4,
SART3, SCARB1, SCML2, SCN1A, SCN2A, SCN3A, SDCBP, SETBP1, SFTPA1, SGCA, SGCG, SGSH, SH2B1, SHANK3, SHBG, SHH, SHOX, SIAH1, SIRT6, SIX1, SKOR1, SLC12A5, SLC18A3, SLC2A1, SLC6A4,
SLC6A8, SMOC2, SNAP25, SOS1, SOX12, SOX2, SOX4, SOX5, SOX9, SP7, SPI1, SRCAP, SUV39H1, SUV39H2, SUZ12, SYT14, TAC1, TBP, TBXT, TCF4, TCF7L2, TFAP2A, TGFB1, THRB, TNF,
TNFAIP3, TOR1B, TP53, TP63, TPI1, TSC1, TSPY1, TWIST1, UPF3B, UXT, VAV2, VAV3, VCAM1, VDR, VEGFA, VHL, YWHAE, YY1, ZEB2, ZFPM2, ZNF148
